Organism: Homo sapiens
Source: ChEA3 tissue library, liver
Content: genes co-expressed with the factor in samples of this tissue

Co-expressed genes (300):
NUP188, TCOF1, FOXM1, LARP1, CCT5, CDC6, PRPF8, GCN1, RRP1B, CHAF1A, SENP3, LRFN4, NONO, DDX23, HNRNPAB, NCAPD2, GPR156, GBX2, RAD21, TKT, CDK5R2, HASPIN, SNRNP200, INCENP, MYBL2,
PSMC3IP, DMRTA2, QSOX2, CBX2, CAD, DHX37, JPH3, RABL6, EFTUD2, USP5, CIZ1, PFAS, RP11-546B8.6, MCM2, NSUN2, SLC7A5, UHRF1, RCC2, BASP1, HOXC13, CLSPN, SET, ZMYND19, GRIN2D, TSR1,
MYPN, TWNK, PPM1G, PHF19, CDC25A, SART3, LDHB, HCN2, SF3A1, FOXL2, AVPR2, NPM1, CDKN2A, KPNB1, AE000658.25, STIP1, TRIP13, EIF3B, SERBP1, DPY19L2P5, IGFL1P1, PGAM5, SHISAL1, LRP8, LMO1,
KHSRP, CCDC77, BRPF1, SSRP1, TMEM250, KCNJ12, KRT81, L1CAM, RPL8, MGAT5B, HOXC9, HOXC5, PTBP1, NACC1, DNMT1, TRIM28, OXCT1, TRAIP, LAS1L, TLX3, MCM3, LHX5, NELFB, KIF18B, NOP2,
CCT7, LMNB1, NUCLEOLIN, HNRNPM, GTSE1, HCFC1, PRKDC, NCOR2, SIX2, KIAA1549, HUWE1, RIMS4, TARS1, PKN3, NUP205, ALYREF, ORC1, TSSK5P, CDC45, EXO1, SF3B3, CITED1, MYO10, TIMELESS, RFWD3,
RAD51L3-RFFL, RP11-428O23.1, FEN1, RAB35, ANP32A, ABCF2, SMIM45, CDCA4, DYNC1H1, LMNB2, DLX4, ADCY3, CDC25B, CYCSP6, RAD51, EIF5A, RP11-564D11.3, NDOR1, FOXE1, ARHGAP39, CAMSAP1, IRAK1, RACGAP1, CALHM3, GATAD2A,
KIF4A, TROAP, GEMIN4, AARS1, NCAPG2, DTL, NOLC1, RAD54L, EXOSC2, UTP14A, MCM4, PRRC2A, TICRR, EIF4G1, PLCD3, MTA2, SMC1A, PRPF19, HROB, PRRC2B, ENTR1, LY6K, NPY4R2, KRT9, CDK16,
WBP11, POLR2A, GEMIN5, RPL12, EPRS1, POLD1, C5orf34, MYBBP1A, KIF2C, PAX4, PWP2, HMGXB3, CDT1, GATA2, KIF23, FBXL16, FLNA, SF3A3, SH3GL2, HOXC11, TEX36, CCT6A, HNRNPF, AC024162.2, GABRQ,
CHRM4, DCAF13P2, MCM6, GART, AMTN, ANKRD63, NCAPH, SUPT16H, PODXL2, VARS1, ICE1, MNX1, ELF4, DHX30, LONP1, RPSA, DBF4B, RP11-350O14.18, NDC1, CHD8, MSH2, SPINK6, CHRNA9, NPY4R, PSMD3,
DHX33, ATAD3A, NUP210, XRCC6, ABL1, AC073415.2, NMNAT2, TEAD4, HOXC6, PDCD11, NOC2L, ANKRD13B, WDR4, DLX3, CHAF1B, ASF1B, ABCF1, SPINDOC, KHDRBS1, GPRIN1, HOXC10, PRSS21, SLC7A1, CTD-2161E19.1, POLA1,
DDX21, SLC38A1, PRKX, STXBP1, HNRNPL, RPLP0, ESPL1, RBM15B, HR, DDX54, EEF2, CIT, CENPO, RSPH4A, FOXL2NB, MCM7, EIF1P4, DHX8, POP1, RP11-666O2.4, ZWINT, RPL6, GTF3C4, POLR1A, MCIDAS,
RAN, E2F7, KIAA0319, NUP93, VN1R81P, RP1-85D24.1, MAML1, ZWILCH, E2F3, SPDL1, KNSTRN, HNRNPK, AC090094.1, MPP2, RP11-573D15.1, RUVBL1, LLNLR-271C9.1, STIL, RPL35, FANCA, PITX1, SMCR8, CRYBA2, PDCL, RRM1

Transcription factor: YBX1 (Y-box binding protein 1)
